Organism: Rattus norvegicus
Source: Rat Genome Database, Mammalian Phenotype annotations

Genes whose perturbation gives this phenotype (2):
- Cacna1a (calcium voltage-gated channel subunit alpha1 A): PMID:17196942
- Hcn1 (hyperpolarization-activated cyclic nucleotide-gated potassium channel 1): PMID:30408474

Phenotype: decreased spike-wave discharge type I
decrease in one type of epileptiformic electroencephalographic (EEG) activity detected in generalized absence epilepsy, characterized by immediate, bilaterally symmetric discharges, generalized over the cortex and lasting longer than Spike-wave discharge type II
Identifier: MP:0003218
Synonyms: reduced spike-wave discharge type I
Parent terms: is a abnormal spike wave discharge
